Gene set: D-502MG
Species: Homo sapiens
Database: Enrichr library DepMap WG CRISPR Screens Sanger CellLines 2019
Set type: genes whose CRISPR knockout reduces the fitness of a cancer cell line
Resource: https://depmap.org/

Genes (144):
- ABRAXAS1 (abraxas 1, BRCA1 A complex subunit)
- ADRM1 (ADRM1 26S proteasome ubiquitin receptor)
- AK4 (adenylate kinase 4)
- ANKRD36 (ankyrin repeat domain 36)
- APIP (APAF1 interacting protein)
- ARFRP1 (ARF related protein 1)
- ARHGAP11A (Rho GTPase activating protein 11A)
- ARHGEF35 (Rho guanine nucleotide exchange factor 35)
- ARPC3 (actin related protein 2/3 complex subunit 3)
- ATP5MC1 (ATP synthase membrane subunit c locus 1)
- ATP5MC2 (ATP synthase membrane subunit c locus 2)
- BAK1 (BCL2 antagonist/killer 1)
- BOLA3 (bolA family member 3)
- BRI3 (brain protein I3)
- BTBD7 (BTB domain containing 7)
- BTF3L4 (basic transcription factor 3 like 4)
- C19orf53 (chromosome 19 open reading frame 53)
- CDK6 (cyclin dependent kinase 6)
- CEND1 (cell cycle exit and neuronal differentiation 1)
- CLEC18B (C-type lectin domain family 18 member B)
- CLEC18C (C-type lectin domain family 18 member C)
- CNOT1 (CCR4-NOT transcription complex subunit 1)
- COG8 (component of oligomeric golgi complex 8)
- COX20 (cytochrome c oxidase assembly factor COX20)
- COX7C (cytochrome c oxidase subunit 7C)
- COXFA4 (cytochrome c oxidase associated subunit FA4)
- CRIPTO (cripto, EGF-CFC family member)
- CSK (C-terminal Src kinase)
- CTAG1B (cancer/testis antigen 1B)
- CTAGE9 (CTAGE family member 9)
- CTDNEP1 (CTD nuclear envelope phosphatase 1)
- DCLRE1B (DNA cross-link repair 1B)
- DDX11 (DEAD/H-box helicase 11)
- DDX3X (DEAD-box helicase 3 X-linked)
- DEFB103B (defensin beta 103B)
- DEFB104B (defensin beta 104B)
- DHX33 (DEAH-box helicase 33)
- DNMT1 (DNA methyltransferase 1)
- EIF4H (eukaryotic translation initiation factor 4H)
- ELP6 (elongator acetyltransferase complex subunit 6)
- EXTL2 (exostosin like glycosyltransferase 2)
- FAM25A (family with sequence similarity 25 member A)
- FANCI (FA complementation group I)
- FBLIM1 (filamin binding LIM protein 1)
- FECH (ferrochelatase)
- FERMT2 (FERM domain containing kindlin 2)
- FNBP4 (formin binding protein 4)
- FTSJ3 (FtsJ RNA 2'-O-methyltransferase 3)
- GABARAP (GABA type A receptor-associated protein)
- GJA1 (gap junction protein alpha 1)
- GOLGA6B (golgin A6 family member B)
- GPX4 (glutathione peroxidase 4)
- GTF2IRD2B (GTF2I repeat domain containing 2B)
- H2BC12 (H2B clustered histone 12)
- HEATR3 (HEAT repeat containing 3)
- HIRA (histone cell cycle regulator)
- HSP90B1 (heat shock protein 90 beta family member 1)
- HUWE1 (HECT, UBA and WWE domain containing E3 ubiquitin protein ligase 1)
- IGF1R (insulin like growth factor 1 receptor)
- IL9R (interleukin 9 receptor)
- ISY1-RAB43 (ISY1-RAB43 readthrough)
- ITGAV (integrin subunit alpha V)
- ITGB5 (integrin subunit beta 5)
- JUN (Jun proto-oncogene, AP-1 transcription factor subunit)
- KMT2A (lysine methyltransferase 2A)
- KRABD4 (KRAB domain containing 4)
- KRT81 (keratin 81)
- KRTAP10-4 (keratin associated protein 10-4)
- KRTAP12-4 (keratin associated protein 12-4)
- KRTAP19-6 (keratin associated protein 19-6)
- KRTAP4-4 (keratin associated protein 4-4)
- LIG1 (DNA ligase 1)
- LIMS4 (LIM zinc finger domain containing 4)
- LMNA (lamin A/C)
- LSM10 (LSM10, U7 small nuclear RNA associated)
- LYZL2 (lysozyme like 2)
- MALL (mal, T cell differentiation protein like)
- MAPRE1 (microtubule associated protein RP/EB family member 1)
- MBD3L3 (methyl-CpG binding domain protein 3 like 3)
- MCTS1 (MCTS1 re-initiation and release factor)
- MDM2 (MDM2 proto-oncogene)
- MDM4 (MDM4 regulator of p53)
- METAP1 (methionyl aminopeptidase 1)
- MRGBP (MRG domain binding protein)
- MUC20 (mucin 20, cell surface associated)
- NACA (nascent polypeptide associated complex subunit alpha)
- NBPF4 (NBPF member 4)
- NDE1 (nudE neurodevelopment protein 1)
- NHSL3 (NHS like 3)
- NOLC1 (nucleolar and coiled-body phosphoprotein 1)
- NOP2 (NOP2 nucleolar protein)
- NUTM2F (NUT family member 2F)
- OCM2 (oncomodulin 2)
- OLA1 (Obg like ATPase 1)
- OSBPL2 (oxysterol binding protein like 2)
- PDCD5 (programmed cell death 5)
- PFDN5 (prefoldin subunit 5)
- PIGY (phosphatidylinositol glycan anchor biosynthesis class Y)
- PPM1D (protein phosphatase, Mg2+/Mn2+ dependent 1D)
- PPP2R5E (protein phosphatase 2 regulatory subunit B'epsilon)
- PRAC1 (PRAC1 small nuclear protein)
- PRAMEF7 (PRAME family member 7)
- PRB4 (proline rich protein BstNI subfamily 4)
- PRR23D1 (proline rich 23 domain containing 1)
- PSMC5 (proteasome 26S subunit, ATPase 5)
- RAB1B (RAB1B, member RAS oncogene family)
- RALBP1 (ralA binding protein 1)
- RCN1 (reticulocalbin 1)
- RGPD2 (RANBP2 like and GRIP domain containing 2)
- RNF4 (ring finger protein 4)
- RP9 (RP9 pre-mRNA splicing factor)
- RPL26L1 (ribosomal protein L26 like 1)
- SCGB1C1 (secretoglobin family 1C member 1)
- SEC63 (SEC63 protein translocation regulator)
- SKP2 (S-phase kinase associated protein 2)
- SLC25A38 (solute carrier family 25 member 38)
- SMS (spermine synthase)
- SOX3 (SRY-box transcription factor 3)
- SPRR1B (small proline rich protein 1B)
- SRP72 (signal recognition particle 72)
- SSX1 (SSX family member 1)
- STRADB (STE20 related adaptor beta)
- SUMO2 (small ubiquitin like modifier 2)
- TIMM23 (translocase of inner mitochondrial membrane 23)
- TLK1 (tousled like kinase 1)
- TRAPPC13 (trafficking protein particle complex subunit 13)
- TRIM37 (tripartite motif containing 37)
- UBE2S (ubiquitin conjugating enzyme E2 S)
- ULBP2 (UL16 binding protein 2)
- UQCRH (ubiquinol-cytochrome c reductase hinge protein)
- USP7 (ubiquitin specific peptidase 7)
- VCF2 (VCP nuclear cofactor family member 2)
- VCX2 (variable charge X-linked 2)
- VDAC3 (voltage dependent anion channel 3)
- VRK1 (VRK serine/threonine kinase 1)
- WBP1 (WW domain binding protein 1)
- WWTR1 (WW domain containing transcription regulator 1)
- XAGE3 (X antigen family member 3)
- XCL1 (X-C motif chemokine ligand 1)
- YWHAZ (tyrosine 3-monooxygenase/tryptophan 5-monooxygenase activation protein zeta)
- ZNF141 (zinc finger protein 141)
- ZNF285 (zinc finger protein 285)
- ZNF479 (zinc finger protein 479)
- ZNF705D (zinc finger protein 705D)
